Organism: Dictyostelium discoideum
Source: Gene Ontology annotations
Aspect: biological process
Evidence codes: IBA biological aspect of ancestor

Genes annotated directly: involved in, IBA (4):
DDB_G0285335, DDB_G0282855, DDB_G0273777, DDB_G0273343

GO term: tRNA-type intron splice site recognition and cleavage
RNA processing that begins when the tertiary structure of a tRNA type intron is recognized, and ends when the endonucleolytic cleavage of the RNA at both the 5' and 3' splice sites occurs.
Identifier: GO:0000379
Parent terms: is a RNA processing; part of tRNA splicing, via endonucleolytic cleavage and ligation
